GO term: minus-end-directed microtubule motor activity
Species: Arabidopsis thaliana
Database: Gene Ontology annotations
Description: A motor activity that generates movement along a microtubule toward the minus end, driven by ATP hydrolysis.
Identifier: GO:0008569
Synonyms: ATP-dependent microtubule motor activity, minus-end-directed; ATP-dependent minus-end-directed microtubule motor activity; microtubule motor activity, minus-end-directed; minus-end-directed ATP-dependent microtubule motor activity
Parent terms: is a microtubule motor activity
Aspect: molecular function
Evidence codes: IDA direct assay; TAS traceable author statement

Genes annotated directly (2):
- ZWI (kinesin-like calmodulin-binding protein (ZWICHEL)): enables, IDA PMID:8990207
- ATK1 (kinesin 1): enables, IDA PMID:12112142; TAS PMID:12112142
